Transcription factor: NR1D1 (nuclear receptor subfamily 1 group D member 1)
Species: Homo sapiens
Database: ChEA3 tissue library, fibroblast
Content: genes co-expressed with the factor in samples of this tissue

Co-expressed genes (300):
DUSP8, FOXK1, DUSP26, TTBK1, CRY2, HIVEP2, ZBTB4, RIMBP2, MAP3K10, NRXN2, NBL1, BCL2L1, KIDINS220, KRTAP5-2, IRF2BP1, KIF5C, PITPNM1, PIK3R1, DCLK1, RARB, NCAM2, RORA, DLX1, SNAP25, CHST11,
APBB1, THRA, NCOA1, SNAP91, SBF1, SLC23A2, MTCL3, DLX2, TMOD2, GPRIN3, AC012078.2, BBC3, CDR1, MYT1L, XPR1, CSRNP3, SLC22A17, DTX3, GTPBP1, NRSN1, UBC, GRM5, BRSK1, CYFIP2, SPTBN1,
FKBP8, ZNF609, CEP85L, PCSK1N, BRINP1, IGF1, HLF, LRP1B, ROBO1, ADGRB3, SCAMP5, CPE, JUN, APC, STMN4, ADGRB2, SYNE1, RUSC2, ITPR1, HLA-B, RRAGD, NCAM1, LRP3, TRIL, CNTN1,
HERC1, PEG10, DOCK3, SBF2, DDX24, PPP1R9B, THSD7A, FZD1, OR11M1P, SCRT1, ATF4, KDM5C, LMTK2, ABTB2, CPNE4, GBF1, PPFIA2, EVI5L, TBC1D9, BRINP2, R3HDM2P1, FBXL21P, GRIA2, SLC4A10, ABCD2,
LTA, EFNA3, PSD, BRD2, PPM1L, SMCR8, CLCN4, COL25A1, TRIM9, CLASP2, SUSD4, KIF1B, CDK5R2, HECTD4, HR, FAM171A2, OLFM3, TOM1L2, SUPT5H, ZBTB7B, CALM3, ZSWIM8, DLG4, SNPH, RAB3A,
AFF4, PPP1R37, ARL8A, KBTBD11, ATRNL1, KRTAP5-1, FOXO6, PPP2R1A, SIK3, CAMK4, INSYN1, SECISBP2L, RABEP1, IP6K1, GNB1, SLC8A3, KIAA0513, AKAP11, AMBRA1, NCDN, RELL2, MEF2D, BIRC6, AEN, FAT3,
FAM168A, BRINP3, WAC, PPP1R15A, MYH15, GUCY1A2, TSHZ2, HDAC5, ASTN1, MIA3, HLA-A, NBEA, ATP6V0E2, POU2AF2, EGF, CLPTM1, ASCL5, PKN1, ATP6V0A1, RRM2B, GIT1, ADD1, PDE3A, SPTAN1, TMEM100,
CIC, HS6ST3, TGFB1, BMF, RXFP3, ITM2A, PRSS12, UBQLN1, RUFY3, TET2, ZNF777, VPS13D, GASK1B, WDFY3, ATP9A, PIK3R2, LMTK3, SCAF8, MEF2C, GDF11, RALGAPB, GNAS, DLG2, VOPP1, NUTM2B,
NSG2, ANK2, BLTP1, POU2AF3, KIF1A, TMEM63B, HAND2, ADGRL1, BMERB1, SPG11, MAX, ALLC, PPP2R5B, ABR, LNX1, GDI1, CDK5R1, FAM53B, FAM13C, ZDHHC11B, ARHGAP20, UBR5, KMT2A, TXLNB, CPEB4,
CLTC, RAPGEF4, WRNIP1, MYO5A, CCNL2P1, AP3D1, LNPEP, DVL1, PODXL2, MATR3, GPC5, TMEM250, STRN4, SH3PXD2B, PPARGC1A, CYP26A1, TCF20, GAK, DNM3, ZFAT, SYT1, MFN2, NSMF, NUTM2D, RLF,
CDK16, PDZRN3, DICER1, ZNF316, EN1, HOXA9, FBXW7, GRINA, AKAP8L, ZC3H6, PDE4DIP, MAPRE3, TSPYL4, RNF40, DTX1, DUX4L8, RP11-3L10.2, ASH1L, ZNF385D, KIF3C, TWIST1, CACNA1I, FBRS, VSTM2L, LSAMP,
VPS26B, ENHO, CHD5, RPP25, ST3GAL4, KIFC2, HSPA4L, CALB2, ARHGEF12, FAM219A, SYT11, PKD1, DYNC1H1, EVL, SESN2, REXO1, YWHAG, CA11, DOK6, UTRN, RNF220, PNOC, ZNF274, PLEKHH3, LIN7A
